Organism: Homo sapiens
Source: Enrichr library BioPlex 2017
Set type: proteins that physically interact with the named protein or belong to its complex
Resource: http://bioplex.hms.harvard.edu/

Genes (11):
ALDH3A2, FRMD1, GPR18, H2AC20, IGHG1, IGHG2, IGHG3, IGKC, IGLL5, RCCD1, ZNF446

Gene list: ALDH3A1
